Organism: Rattus norvegicus
Source: Rat Genome Database disease ontology annotations
Evidence codes: ISO sequence orthology

Genes annotated directly (4):
- Acvr1 (activin A receptor type 1): sexual dimorphism, ISO PMID:32641001
- Anapc2 (anaphase promoting complex subunit 2): ISO PMID:29332228
- Col18a1 (collagen type XVIII alpha 1 chain): ISO from OMIM; ISO from ClinVar PMID:12415512
- Myrf (myelin regulatory factor): ISO PMID:36129575

Disease: primary angle-closure glaucoma
An angle-closure glaucoma characterized by closure of the anterior chamber angle by an intrinsic defect such that aqueous outflow is blocked and the intraocular pressure becomes inappropriately elevated leading to optic nerve damage and visual field loss. Primary angle-closure glaucoma has symptom progressive peripheral vision loss, decreased vision, and pain, redness, and headache in acute cases. Primary angle closure glaucoma can be caused by anatomically narrow angle, defects in the trabecular meshwork, and iris abnormalities. Primary angle-closure glaucoma has a strong genetic component.
Identifier: DOID:1405
Synonyms: HEREDITARY GLAUCOMA, PRIMARY CLOSED-ANGLE; PCAG; primary closed-angle glaucoma
Parent terms: is a angle-closure glaucoma
